# Cytotoxic Brain Edema

Organism: Homo sapiens
Source: DisGeNET, curated associations
Class: Pathologic Function

Associated genes (8):
- MMP9 (matrix metallopeptidase 9): score 0.30; CTD; 1 papers
- MYLK (myosin light chain kinase): score 0.30; CTD; 1 papers
- NOS2 (nitric oxide synthase 2): score 0.30; CTD; 1 papers
- PLAU (plasminogen activator, urokinase): score 0.30; CTD; 1 papers
- S100B (S100 calcium binding protein B): score 0.30; CTD; 1 papers
- TNF (tumor necrosis factor): score 0.30; CTD; 1 papers
- NTN1 (netrin 1): score 0.30; CTD; 1 papers
- MYL9 (myosin light chain 9): score 0.30; CTD; 1 papers

UMLS: C0750970
